microRNA set: Highly expressed in Stem cell adipose derived
Species: Homo sapiens
Database: miEAA, Cellular miRNAome Highly expressed mature

microRNAs (5):
- hsa-let-7i-5p
- hsa-miR-100-5p
- hsa-miR-143-3p
- hsa-miR-148a-3p
- hsa-miR-21-5p
